Organism: Schizosaccharomyces pombe
Source: PomBase single-locus phenotype annotations

Genes whose perturbation gives this phenotype (1):
- cdc20 (DNA polymerase epsilon catalytic subunit Cdc20): cdc20-ct1 (amino_acid_mutation, Not assayed or wild type, Chromatin immunoprecipitation experiment) PMID:22718908; cdc20-deltaN (partial_amino_acid_deletion, Not assayed or wild type, Chromatin immunoprecipitation experiment) PMID:22718908

Phenotype: decreased protein localization to chromatin distal to replication origin
A cell phenotype observed in the vegetative growth phase of the life cycle in which the localization of a protein to regions of chromatin distal to replication origins is decreased.
Identifier: FYPO:0006729
Synonyms: decreased protein localisation to chromatin distal to replication origin; decreased protein localization to chromatin distal to replication origin during vegetative growth; reduced protein localization to chromatin distal to replication origin
Parent terms: is a decreased protein localization to chromatin during vegetative growth
